Organism: Mus musculus
Source: MSigDB 2026.2.Mm, Mammalian Phenotype Ontology

Members (35):
- Ank2 (ankyrin 2, brain)
- Ap1s2 (adaptor-related protein complex 1, sigma 2 subunit)
- Apol6 (apolipoprotein L 6)
- Arhgef11 (Rho guanine nucleotide exchange factor 11)
- Asap1 (ArfGAP with SH3 domain, ankyrin repeat and PH domain1)
- Atm (ataxia telangiectasia mutated)
- Bscl2 (BSCL2 lipid droplet biogenesis associated, seipin)
- Cby1 (chibby family member 1, beta catenin antagonist)
- Ccdc92 (coiled-coil domain containing 92)
- Ccny (cyclin Y)
- Coprs (coordinator of PRMT5, differentiation stimulator)
- E2f1 (E2F transcription factor 1)
- Ffar4 (free fatty acid receptor 4)
- G0s2 (G0/G1 switch gene 2)
- Hmga2 (high mobility group AT-hook 2)
- Ifrd1 (interferon-related developmental regulator 1)
- Ifrd2 (interferon-related developmental regulator 2)
- Il11 (interleukin 11)
- Insig1 (insulin induced gene 1)
- Itih5 (inter-alpha-trypsin inhibitor, heavy chain 5)
- Jup (junction plakoglobin)
- Lmna (lamin A)
- Lpin3 (lipin 3)
- Mir188 (microRNA 188)
- Ninj2 (ninjurin 2)
- Pparg (peroxisome proliferator activated receptor gamma)
- Prdx3 (peroxiredoxin 3)
- Ptpn11 (protein tyrosine phosphatase, non-receptor type 11)
- Reep1 (receptor accessory protein 1)
- Sik2 (salt inducible kinase 2)
- Sik3 (SIK family kinase 3)
- Taf7l (TATA-box binding protein associated factor 7 like)
- Tchp (trichoplein, keratin filament binding)
- Tyk2 (tyrosine kinase 2)
- Zfp516 (zinc finger protein 516)

Gene list: MP_ABNORMAL_FAT_CELL_DIFFERENTIATION
abnormal or arrest of differentiation of fat-storing cells found mostly in the abdominal cavity and subcutaneous tissue of mammals
Exact source: MP:0011168
